# miR-974-5p

Organism: Drosophila melanogaster
Source: TargetScan Fly 7.2
Method: predicted from conserved seed matches in 3' UTRs; 8mer sites are usually the strongest, then 7mer-m8 and 7mer-A1

Predicted targets whose best site is 7mer-a1 (8):
Inx3, TrpRS, kek3, grh, rho, CARPB, CG1695, CG11593

Predicted targets whose best site is 7mer-m8 (14):
CG14985 CG30148 CG30419 CG3638 CG45263 cyst EloB Fmr1 hth Nrg nw Sec61alpha Sirt7 Usp16-45

Predicted targets whose best site is 8mer (13):
brat, CG2698, CG6739, cpo, DIP-alpha, Fas1, Lis-1, Ptp61F, rst, side-IV, Sws1, Tmep, Tpst
